# ZNF589 human tf ARCHS4 coexpression

Organism: Homo sapiens
Source: Enrichr library ARCHS4 TFs Coexp
Set type: genes whose expression correlates most with the named gene across public RNA-seq samples
Resource: http://amp.pharm.mssm.edu/archs4

Genes (299):
AASS, ABHD12B, AC006116.20, ACVR2B, ADAMTS19, AEN, AGO1, AGPAT5, AIF1L, AKIRIN1, ALPL, AMMECR1, ANAPC1, ANKRD18CP, ANOS1, APELA, APLF, ARHGAP19, ARID3B, ATIC, BEND3, BEND4, BEST2, BRCA2, BRMS1L,
BRPF3, BRWD3, BUB1, BUB1B, C13orf42, C3orf49, C8orf48, CBS, CBX2, CCDC15, CCNB1IP1, CD24, CDC25A, CDC6, CDCA4, CDCA7L, CDYL, CEBPZ, CECR2, CHAF1A, CHEK1, CLDN6, CLN8, CNMD, COPS3,
CRIPTO, CTC-559E9.13, CTH, CXADR, CYB5R2, CYP2S1, DCP2, DEPDC1B, DHX33, DNMT3A, DNMT3B, DPPA2, DPPA4, EIF4E, EPHA1, ERCC6L, FAM117B, FAM222B, FBN3, FBXW2, FGF14, FGFR1, FOXD3, FOXH1, FRAS1,
FRAT2, FUBP1, FZD7, G3BP1, GJC1, GLB1L3, GLDC, GPC4, GPR176, GTF3C4, HEATR1, HECTD2, HELLS, HES3, HHLA1, HIP1, HLA-DPB2, HMGB3, HMSD, HNRNPA1, HNRNPA2B1, HNRNPC, HNRNPD, HPS4, HSP90AB1,
HSPD1, IGDCC3, IGF2BP1, IGF2BP3, ILF3, JADE1, JAM2, JARID2, KCNS3, KDM2B, KDM5B, KIAA0753, KLHDC7A, KLHL2, KNOP1, KRT8P5, L1TD1, LARGE2, LARS1, LDHB, LIG3, LIN28A, LOC102724560, LRRK1, LRRN1,
MAD2L2, MCM10, MCM3, MRPL37P1, MRS2, MSH2, MSH6, MTA3, MYEF2, MYH10, MYSM1, NAA15, NALF2, NANOG, NANOGP8, NASP, NDC80, NFE2L3, NKX1-2, NLGN4X, NLN, NPM1, NR6A1, NSD1, NUP205,
OCA2, ORC1, OSGEP, PAICS, PARP1, PAWR, PFAS, PHC1, PHC1P1, PHGDH, PLA2G3, PODXL, POLR3G, POU2F1, POU5F1, PPAT, PPM1B, PPM1N, PPP1CC, PPP2R2D, PRDM14, PRKD3, PROX2, PRR14L, PSAT1,
PSIP1, PTCD3, QSER1, RAD54L, RBM12, RBM19, RBM4B, RBMX, RBPMS2, RCC2, RCOR1, RCOR2, RFWD3, RIF1, RNF146, RNF216P1, ROR1, RP11-203L2.3, RP11-240B13.2, RP11-255H23.2, RP11-315D16.2, RP11-381E24.1, RP11-490K7.4, RP11-520B13.8, RPL39L,
RPP30, RPS15AP10, RPS3AP44, RRP1B, SALL1, SALL2, SALL4, SCGB3A2, SEMA6A, SEPHS1, SERBP1, SET, SETMAR, SETP17, SFMBT1, SFPQ, SFRP1, SFRP2, SIMC1, SINHCAF, SKIDA1, SLC16A1, SLC7A3, SMARCA5, SMARCC1,
SNRPN, SSBP1, STRBP, SUPT16H, SYCP2L, SYT6, TARS1, TAS2R20, TCF7L1, TCOF1, TDRP, TEAD2, TENT5B, TERF1, TET1, TICRR, TIMCC, TMEM131L, TMTC4, TNPO3, TNRC6A, TPTEP1, TRIM24, TRIM71, TRIML2,
TTC3P1, TTF2, TTLL4, TUNAR, TYW1B, UBR5, UGP2, UNG, USP28, USP44, USP7, USP9X, VASH2, VRTN, VSIG10, WDHD1, WDR26, WDR75, XRCC5, ZC2HC1A, ZC3H14, ZC4H2, ZFP42, ZFR2, ZGRF1,
ZIC2, ZIC3, ZIC5, ZMYM1, ZNF121, ZNF207, ZNF281, ZNF286A, ZNF286B, ZNF398, ZNF420, ZNF43, ZNF460, ZNF487, ZNF532, ZNF587B, ZNF649, ZNF678, ZNF714, ZNF732, ZNF738, ZNF814, ZNF93, ZSCAN10
